# oxidoreductase activity, acting on a sulfur group of donors, disulfide as acceptor

Organism: Homo sapiens
Source: Harmonizome dataset GO Molecular Function Annotations
Set type: molecular function
Association: gene-molecular function associations from curated gene annotations
Measurement: association by literature curation

Catalysis of an oxidation-reduction (redox) reaction in which a sulfur-containing group acts as a hydrogen or electron donor and reduces disulfide. (Gene Ontology, GO_0016671)

Genes (13):
- MSRB1 (methionine sulfoxide reductase B1)
- TXNL1 (thioredoxin like 1)
- ERO1B (endoplasmic reticulum oxidoreductase 1 beta)
- MSRA (methionine sulfoxide reductase A)
- TXNDC8 (thioredoxin domain containing 8)
- MSRB2 (methionine sulfoxide reductase B2)
- TXN2 (thioredoxin 2)
- MSRB3 (methionine sulfoxide reductase B3)
- ERO1A (endoplasmic reticulum oxidoreductase 1 alpha)
- TXN (thioredoxin)
- TXNDC2 (thioredoxin domain containing 2)
- DNAJC10 (DnaJ heat shock protein family (Hsp40) member C10)
- TXNDC12 (thioredoxin domain containing 12)

Link: http://amigo.geneontology.org/amigo/term/GO:0016671
